negative regulation of neuron projection development
Rattus norvegicus, Gene Ontology annotations

Any process that decreases the rate, frequency or extent of neuron projection development. Neuron projection development is the process whose specific outcome is the progression of a neuron projection over time, from its formation to the mature structure. A neuron projection is any process extending from a neural cell, such as axons or dendrites (collectively called neurites).

Identifier: GO:0010977
Parent terms: is a regulation of neuron projection development; is a negative regulation of cell projection organization
Regulates: negatively regulates neuron projection development
Child terms with annotated genes: negative regulation of axonogenesis (60); negative regulation of dendritic spine morphogenesis (10); negative regulation of neuron projection regeneration (22); negative regulation of axon guidance (1); negative regulation of dendrite development (12)
Aspect: biological process
Evidence codes: IDA direct assay; IEA electronic annotation; IGI genetic interaction; IMP mutant phenotype; ISO sequence orthology; ISS sequence or structural similarity

Genes annotated directly (49):
- Inpp5j (inositol polyphosphate-5-phosphatase J): acts upstream of or within, ISO | involved in, IMP PMID:16280363; IEA
- Rgma (repulsive guidance molecule BMP co-receptor a): acts upstream of or within, ISO | involved in, IDA PMID:16585268; IDA PMID:21645559
- Lrp1 (LDL receptor related protein 1): involved in, IMP PMID:23132925
- Pten (phosphatase and tensin homolog): involved in, IDA PMID:28008308; IEA
- Tnr (tenascin R): acts upstream of or within, ISO | involved in, ISO
- Stx1b (syntaxin 1B): involved in, ISS (occurs in dorsal root ganglion; occurs in neuron)
- Mdm2 (MDM2 proto-oncogene): involved in, IMP PMID:23051735
- Hdac6 (histone deacetylase 6): involved in, IMP PMID:19884510
- Ptpn1 (protein tyrosine phosphatase, non-receptor type 1): involved in, IMP PMID:18796006
- Dennd5a (DENN domain containing 5A): involved in, IMP PMID:27866705
- Rbpj (recombination signal binding protein for immunoglobulin kappa J region): involved in, IMP PMID:12145413
- Minar1 (membrane integral NOTCH2 associated receptor 1): involved in, IMP PMID:30080879
- Cd38 (CD38 molecule): involved in, IMP PMID:19696022
- Inppl1 (inositol polyphosphate phosphatase-like 1): involved in, IMP PMID:17535963
- Thoc2 (THO complex subunit 2): involved in, IMP PMID:23749989
- Nr2f1 (nuclear receptor subfamily 2, group F, member 1): involved in, IMP PMID:7797489
- Tsc1 (TSC complex subunit 1): involved in, IMP PMID:17376623
- Mag (myelin-associated glycoprotein): involved in, IDA PMID:15282288; IMP PMID:17640868; IMP PMID:23132925; IMP PMID:9298990; 2 more
- Lgals1 (galectin 1): involved in, IMP PMID:17486104
- Rhoa (ras homolog family member A): involved in, IGI with UniProtKB:P70425 PMID:14662747
- Lrrk2 (leucine-rich repeat kinase 2): involved in, IMP PMID:17114044
- Ntm (neurotrimin): involved in, IDA PMID:18627025
- Stmn3 (stathmin 3): involved in, ISO; ISS PMID:17135267
- Trpv1 (transient receptor potential cation channel, subfamily V, member 1): involved in, IEA
- Dpysl3 (dihydropyrimidinase-like 3): involved in, IMP PMID:17301178
- Hes1 (hes family bHLH transcription factor 1): involved in, IMP PMID:9389649
- Katna1 (katanin catalytic subunit A1): involved in, IDA PMID:15944385
- Dguok (deoxyguanosine kinase): involved in, IMP PMID:18007665
- Adcy6 (adenylate cyclase 6): involved in, IMP (occurs in hippocampal neuron) PMID:21986494; ISO
- Dync1i2 (dynein cytoplasmic 1 intermediate chain 2): involved in, IMP PMID:23358504
- Dab2 (DAB adaptor protein 2): involved in, IDA PMID:17317100
- Rtn4r (reticulon 4 receptor): involved in, IMP PMID:15673660; ISS; ISO
- Rtn4 (reticulon 4): involved in, IDA PMID:19386232
- Lpar1 (lysophosphatidic acid receptor 1): involved in, IMP PMID:18978343; ISS; IEA; ISO
- Trpv4 (transient receptor potential cation channel, subfamily V, member 4): involved in, IDA PMID:20657843; IEA
- Il15ra (interleukin 15 receptor subunit alpha): involved in, IMP PMID:19747902
- Efemp1 (EGF-like fibulin extracellular matrix protein 1): involved in, IDA PMID:18803302
- Rtn4rl2 (reticulon 4 receptor-like 2): involved in, IMP PMID:15673660; ISS; ISO
- Cspg4 (chondroitin sulfate proteoglycan 4): involved in, IMP PMID:21105148
- Ptprg (protein tyrosine phosphatase, receptor type, G): involved in, IDA PMID:11173927
- Amigo3 (adhesion molecule with Ig like domain 3): involved in, IMP PMID:23613963
- Prag1 (PEAK1 related kinase activating pseudokinase 1): involved in, IMP PMID:16481321
- Pmp22 (peripheral myelin protein 22): involved in, IDA PMID:11519720
- Hdac2 (histone deacetylase 2): involved in, IMP PMID:18754010; ISO
- Ngfr (nerve growth factor receptor): involved in, IDA PMID:18786176
- Map4k4 (mitogen-activated protein kinase kinase kinase kinase 4): involved in, IMP PMID:18007665
- Zfp365 (zinc finger protein 365): involved in, ISS; IEA
- Fkbp4 (FKBP prolyl isomerase 4): involved in, ISS
- Pafah1b1 (platelet-activating factor acetylhydrolase 1b, regulatory subunit 1): involved in, IMP PMID:18075262

Genes annotated directly: acts upstream of or within, ISO (12):
Lrig2 Epha3 B2m Rap1gap2 Prkcsh Gfap Tbx6 Vim Ptpn9 Gsk3b Adam17 Paqr3

Genes annotated directly: involved in, IEA; ISO (7):
- Wnt3a (Wnt family member 3A)
- Acp4 (acid phosphatase 4)
- Rab29 (RAB29, member RAS oncogene family)
- Spock1 (sparc/osteonectin, cwcv and kazal like domains proteoglycan 1)
- Rit2 (Ras-like without CAAX 2)
- Mylip (myosin regulatory light chain interacting protein)
- Epha4 (Eph receptor A4)

Genes annotated directly: involved in, ISO (17):
Kank1, Itm2c, Efnb2, Dkk1, Flna, Snapin, Draxin, Apoe, Sema3a, Stmn2, Crmp1, Gak, Bag5, Neu4, Mir219a1, Bcl11a, Mir219-2

Genes annotated directly: involved in, ISS; ISO (5):
Cib1, Gfi1, Ptprs, Rtn4rl1, Tsku

Shown not to apply (1):
- Adcy5 (adenylate cyclase 5): involved in, IMP PMID:21986494

Further genes annotated to more specific terms (74):
- Actr3 (actin related protein 3)
- Arf6 (ARF GTPase 6)
- Arhgap4 (Rho GTPase activating protein 4)
- Carm1 (coactivator-associated arginine methyltransferase 1)
- Ccr5 (C-C motif chemokine receptor 5)
- Cdh1 (cadherin 1)
- Cdk5 (cyclin-dependent kinase 5)
- Cdkl3 (cyclin-dependent kinase-like 3)
- Cit (citron rho-interacting serine/threonine kinase)
- Cyth2 (cytohesin 2)
- Dab1 (DAB adaptor protein 1)
- Diaph1 (diaphanous-related formin 1)
- Diaph2 (diaphanous-related formin 2)
- Dip2b (Dip2 acetate--CoA ligase B)
- Dnm3 (dynamin 3)
- Dtnbp1 (dystrobrevin binding protein 1)
- Efna1 (ephrin A1)
- Efnb3 (ephrin B3)
- Epha7 (Eph receptor A7)
- Ephb2 (Eph receptor B2)
- Fat3 (FAT atypical cadherin 3)
- Fgf13 (fibroblast growth factor 13)
- Fignl2 (fidgetin-like 2)
- Fstl4 (follistatin-like 4)
- Gdi1 (GDP dissociation inhibitor 1)
- Grm5 (glutamate metabotropic receptor 5)
- Gsk3a (glycogen synthase kinase 3 alpha)
- Ifrd1 (interferon-related developmental regulator 1)
- Inpp5f (inositol polyphosphate-5-phosphatase F)
- Kiaa0319 (KIAA0319 homolog)
- Kremen1 (kringle containing transmembrane protein 1)
- Lrp4 (LDL receptor related protein 4)
- Map2 (microtubule-associated protein 2)
- Mbp (myelin basic protein)
- Mgarp (mitochondria-localized glutamic acid-rich protein)
- Mt3 (metallothionein 3)
- Neo1 (neogenin 1)
- Ngef (neuronal guanine nucleotide exchange factor)
- Nlgn1 (neuroligin 1)
- Nlgn3 (neuroligin 3)
- Nrp1 (neuropilin 1)
- Ntn1 (netrin 1)
- Plxna3 (plexin A3)
- Psen1 (presenilin 1)
- Ptk2 (protein tyrosine kinase 2)
- Ptprz1 (protein tyrosine phosphatase, receptor type Z1)
- Rnf6 (ring finger protein 6)
- Rtca (RNA 3'-terminal phosphate cyclase)
- Rufy3 (RUN and FYVE domain containing 3)
- Ryk (receptor-like tyrosine kinase)
- Sema3f (semaphorin 3F)
- Sema3g (semaphorin 3G)
- Sema4f (semaphorin 4F)
- Sema5a (semaphorin 5A)
- Sema6c (semaphorin 6C)
- Sema6d (semaphorin 6D)
- Sez6 (seizure related 6 homolog)
- Slit1 (slit guidance ligand 1)
- Slit2 (slit guidance ligand 2)
- Spart (spartin)
- Spp1 (secreted phosphoprotein 1)
- Syngap1 (synaptic Ras GTPase activating protein 1)
- Thy1 (Thy-1 cell surface antigen)
- Trak2 (trafficking kinesin protein 2)
- Trim46 (tripartite motif-containing 46)
- Tsc2 (TSC complex subunit 2)
- Twf1 (twinfilin actin-binding protein 1)
- Ube3a (ubiquitin protein ligase E3A)
- Ulk1 (unc-51 like autophagy activating kinase 1)
- Ulk2 (unc-51 like autophagy activating kinase 2)
- Wnt3 (Wnt family member 3)
- Wnt5a (Wnt family member 5A)
- Xylt1 (xylosyltransferase 1)
- Zfp296 (zinc finger protein 296)
